# somite 05

Organism: Mus musculus
Source: Alliance of Genome Resources curated wild-type expression
Aspect: anatomical structure

Genes expressed here (16):
- Lbx1 (ladybird homeobox 1): (TS13, RNA in situ) PMID:10653966
- Hoxb4 (homeobox B4): (TS15, RNA in situ) PMID:11335109
- Aldh1a2 (aldehyde dehydrogenase family 1, subfamily A2): (TS13, RNA in situ) PMID:15652703
- Hoxd4 (homeobox D4): (TS15, RNA in situ) PMID:9360992
- Hoxa5 (homeobox A5): (TS12, RNA in situ) PMID:10030592
- Hoxb5 (homeobox B5): (TS12, immunohistochemistry) PMID:1353982; (TS13, immunohistochemistry) PMID:1353982
- Pax1 (paired box 1): (TS15, RNA in situ) PMID:7915533
- Myf5 (myogenic factor 5): (TS14, immunohistochemistry) PMID:7929574
- Bmp5 (bone morphogenetic protein 5): (TS14, RNA in situ) PMID:10079236
- Hoxd3 (homeobox D3): (TS15, RNA in situ) PMID:7585967; (TS16, RNA in situ) PMID:11335109
- Mef2a (myocyte enhancer factor 2A): (TS15, immunohistochemistry) PMID:8817457
- Nav2 (neuron navigator 2): (TS15, RNA in situ) PMID:15158073
- Prtg (protogenin): (TS13, RNA in situ) PMID:16881056
- Hoxb2 (homeobox B2): (TS17, RNA in situ) PMID:36041259
- Hoxb3 (homeobox B3): (TS17, RNA in situ) PMID:36041259
- Hoxa3 (homeobox A3): (TS13, RNA in situ) PMID:2904354

Further genes annotated to more specific terms (1):
- Dll1 (delta like canonical Notch ligand 1)

Identifier: EMAPA:16185
Parent terms: is a trunk somite; part of trunk paraxial mesenchyme
Child terms with annotated genes: somite 05 dermomyotome (1); somite 05 sclerotome (1)
